# Lacunar Strokes

Organism: Homo sapiens
Source: Rat Genome Database disease ontology annotations
Evidence codes: IAGP association of genotype and phenotype

Stroke caused by lacunar infarction or other small vessel diseases of the brain. It features hemiparesis (see PARESIS), hemisensory, or hemisensory motor loss.

Genes annotated directly (1):
- COL4A2 (collagen type IV alpha 2 chain): susceptibility, IAGP PMID:28954878

Identifier: DOID:9002788
Synonyms: Lacunar Infarct; Lacunar Infarction; Lacunar Infarctions; Lacunar Infarcts; lacunar stroke; Lacunar Syndrome
Parent terms: is a stroke; is a brain small vessel disease
